CTPsyn (CTP synthase)
Drosophila melanogaster, TFLink, small- and large-scale evidence

Targets (19):
- ACC (Acetyl-CoA carboxylase)
- CG11198-RA
- CG45071 (uncharacterized protein)
- CG6118 (uncharacterized protein)
- CG6854
- CG9896 (uncharacterized protein)
- CheB93b (Chemosensory protein B 93b)
- CheB93b-RA
- Ctps (CTP synthase)
- dnr1 (defense repressor 1)
- eEF2 (eukaryotic translation elongation factor 2)
- kirre (kin of irre)
- kirre-RA
- Phf7 (PHD finger protein 7)
- RpS3A (Ribosomal protein S3A)
- Sdb (SAXO downstream of blistered)
- Sk2 (Sphingosine kinase 2)
- Synj (Synaptojanin)
- wech (wech)
